Cortical Collecting Duct Intercalated Cell Type B, kidney
Homo sapiens, Human Reference Atlas ASCT+B tables

Located in: Collecting Duct
Organ: kidney
References: PMID:31249312, PMCID:PMC6597610; https://doi.org/10.1038/s41467-019-10861-2; PMID:31689386; https://doi.org/10.1016/j.devcel.2019.10.005; https://doi.org/10.1172/jci.insight.133267

Gene markers (2):
- SLC26A4 (solute carrier family 26 member 4)
- SLC4A9 (solute carrier family 4 member 9)
